Term: X-linked juvenile retinoschisis 1
Species: Homo sapiens
Database: DISEASES (Jensen lab), knowledge channel; confidence from 1 to 5
Description: A retinoschisis characterized by schisis (splitting) of the neural retina leading to reduced visual acuity in males due that has material basis in the RS1 gene on chromosome Xp22.
Identifier: DOID:0060763
Synonyms: congenital X-linked retinoschisis; juvenile retinoschisis, X chromosome-linked; RS1; X-linked juvenile retinoschisis; X-linked retinoschisis; XLRS
Parent terms: is a X-linked recessive disease; is a retinoschisis

Genes annotated directly (1):
- RS1 (retinoschisin 1): confidence 5, MedlinePlus
